Organism: Macaca mulatta
Source: Gene Ontology annotations
Aspect: biological process
Evidence codes: IBA biological aspect of ancestor; IEA electronic annotation

Genes annotated directly (3):
- NUP88 (nucleoporin 88): involved in, IBA; IEA
- RPS15 (ribosomal protein S15): involved in, IEA
- XPO1 (exportin 1): involved in, IBA; IEA

Genes annotated directly: involved in, IBA (9):
- A0A1D5QKR8
- A0A5F7ZSP5
- A0A5F8A4L4
- BUD23 (BUD23 rRNA methyltransferase and ribosome maturation factor)
- F7DC82
- LTV1 (LTV1 ribosome biogenesis factor)
- NOP9 (NOP9 nucleolar protein)
- NPM1 (nucleophosmin 1)
- RAN (RAN, member RAS oncogene family)

GO term: ribosomal small subunit export from nucleus
The directed movement of a ribosomal small subunit from the nucleus into the cytoplasm.
Identifier: GO:0000056
Synonyms: ribosomal small subunit export from cell nucleus; ribosomal small subunit export out of nucleus; ribosomal small subunit transport from nucleus to cytoplasm; ribosomal small subunit-nucleus export
Parent terms: is a ribosomal subunit export from nucleus
